dysgammaglobulinemia
Homo sapiens, Alliance of Genome Resources disease annotations

A selective immunoglobulin deficiency disease that is caused by a reduction in some types of gamma globulins.

Identifier: DOID:11702
Synonyms: dysgammaglobulinemias
Parent terms: is a selective immunoglobulin deficiency disease; is a blood protein disease
Child terms with annotated genes: immunoglobulin alpha deficiency (4); selective IgG deficiency disease (1); hyperimmunoglobulin syndrome (13)
Evidence codes: IAGP association of genotype and phenotype

Associated genes (2):
- CD40LG (CD40 ligand): implicated, IAGP PMID:7678782
- UNG (uracil DNA glycosylase): implicated, IAGP PMID:12958596

Further genes annotated to more specific terms (16):
- HLA-DQB1 (major histocompatibility complex, class II, DQ beta 1)
- ICOS (inducible T cell costimulator)
- STAT6 (signal transducer and activator of transcription 6)
- IFNG (interferon gamma)
- CD40 (CD40 molecule)
- ZNF341 (zinc finger protein 341)
- STAT3 (signal transducer and activator of transcription 3)
- MVK (mevalonate kinase)
- IL6R (interleukin 6 receptor)
- IKBKG (inhibitor of nuclear factor kappa B kinase regulatory subunit gamma)
- DOCK8 (dedicator of cytokinesis 8)
- IL6ST (interleukin 6 cytokine family signal transducer)
- TNFRSF13B (TNF receptor superfamily member 13B)
- AICDA (activation induced cytidine deaminase)
- TYK2 (tyrosine kinase 2)
- CTLA4 (cytotoxic T-lymphocyte associated protein 4)
